Set: PMC6039250 F5
Species: Homo sapiens
Database: Enrichr library PFOCR Pathways 2023
Study: PMC6039250
Set type: genes read from a pathway figure of a published paper
Resource: https://pfocr.wikipathways.org/

Genes (16):
FASN, G6PD, G6PDX, GCLC, GCLM, GLS, ME1, MTHFD2, PGD, PHGDH, PPAT, PSPH, SHMT1, SHMT2, TKT, TXN
